Organism: Homo sapiens
Source: ChEA3 tissue library, prostate
Content: genes co-expressed with the factor in samples of this tissue

Co-expressed genes (300):
SLC43A1, FADS2, ST6GALNAC1, COL26A1, KRT73, MPC2, MESP2, REPIN1, DCAF6, ARHGEF26, NXF2B, AADAT, TTLL12, FOXRED2, ZBTB42, DUSP9, RP4-604G5.3, PODXL2, EFNA2, FZD9, SLC39A8, QRICH2, CYB561, DDT, CHCHD10,
KLK15, RCC1, PCYT2, TBC1D30, SORD, MMP15, TECPR1, ABCB6, EIF4G1, CENPN, ANTKMT, GCAT, GGT4P, PAK4, TUBA3E, GRIN2C, ELOVL5, SND1, AKAP8P1, SLC7A1, HTR3A, ATP4B, IMPDH1, LRP3, GTF3A,
ZIC5, COPG1, RP11-712B9.5, SEC61A1, ISOC2, GSR, KRT72, PIK3R4, GAS2L1, PNMA3, HBQ1, ELOVL7, ZAR1L, ALOX15, EHF, WNT8B, UAP1, RP11-467L19.11, PAGE1, RPN1, GAL, SCARF2, AKAP1, DHCR24, SPECC1L,
MIEF1, TAFA4, MRPL57, RAB3D, YIF1B, TUBA3D, TBL2, CPT1A, ZP3, AP002414.1, SLC25A10, RFC3, MAGEA1, ABCD1, PDIA4, KLRG2, SPTBN5, ACLY, POLRMTP1, GSC, IRX4, PACSIN1, AP1S1, PYCR1, KLHL35,
PPFIA3, NUDT16L2P, FAM81A, GAMT, PDIA5, BRCA2, HSPH1, LRRC58, WNT10B, ZNF511, APC2, NEIL2, FASN, LRFN1, ALDH1B1, RP11-26J3.4, CBY3, SAPCD2, SMIM45, INTS10, NUDT19, LINGO3, ENDOD1, CSAG1, NR2F6,
STXBP5L, EPOP, YDJC, TNFRSF19, SHROOM3, CLUH, AC243734.1, AZGP1P1, NDUFB10, PIK3AP1, RP11-566K19.8, HID1, AC004381.6, SKA3, ZNF232, GALR3, RPL22L1, FRAT2, CTBP2P2, RCC1L, MFN1, MTARC1, CBX2, ADAT3, ACP2,
ACAD9, DNAJC22, HNRNPF, GRK1, CLPB, SMPD2, PGLYRP2, F12, ZDHHC20, DLAT, BUD13P1, PNPO, DEGS1, MCAT, HYOU1, RP11-146E13.5, MRPL3, YWHAG, SLC12A8, UBE3C, AIF1L, ACACA, PLPP1, LHX2, HLTF,
ETV2, ALDH18A1, INSIG1, MAGEA6, ZBTB45, UFSP1, PRR7, ECI2, RUVBL1, TMEM97, PIGW, SORD2P, IGHV1OR15-6, RP11-614F17.1, COQ8A, GNMT, ADORA2A, DLL3, TBKBP1, CNKSR2, PRKACB, MICAL1, PDXP, GINS1, SSR1,
DBF4, FUOM, GGT1, NVL, UMPS, SLC25A33, CYREN, MAGEA2B, RNF6, KCNQ2, PDX1, GALR2, ERVMER34-1, ZNF239, ABCF3, SURF4, MAGEA2, LRRC45, LRFN2, VARS1, STK39, SFXN1, ALKBH5, FARSA, CRELD2,
OSBPL5, USP2, GAGE13, MLLT1, PPIB, AL356585.1, AL356585.2, IFNL3P1, MLX, RP11-402P6.12, RMDN3, ATG9B, PIERCE1, ATP6V0E2, P3H4, SMKR1, MAGEA3, ADCK2, CBS, GRIN3A, WIZ, MME, LEO1, RMI1, SDF2L1,
ABHD2, C1QBP, SLC16A6, FMC1-LUC7L2, C22orf15, MPP2, MTMR6, VAX1, SACK1D, MAJIN, PRPS1, FSCN2, SMARCD2, SHMT1, PLPP6, MAGEA12, GPI, CTA-246H3.11, SMG8, INPP5J, NLRP2, LIN7A, OSBP, CNTNAP4, CMBL,
SLC39A3, MDH2, MAGEF1, SLC9A2, GRHL2, CCDC117, COPS3, SACS, FAM53C, AFG3L2, MRPL37, PTGFR, DLD, PAK1IP1, HASPIN, RTN4RL2, SYCE2, ABCA17P, UQCRFS1, TOMM22, FOXRED1, CSAG4, E2F3, EIF4A1, PDHX

Transcription factor: BHLHA15 (basic helix-loop-helix family member a15)
